GO term: cohesin complex
Species: Xenopus tropicalis
Database: Gene Ontology annotations
Description: A protein complex that is required for sister chromatid cohesion in eukaryotes. The cohesin complex forms a molecular ring complex, and is composed of structural maintenance of chromosomes (SMC) and kleisin proteins. For example, in yeast, the complex is composed of the SMC proteins Smc1p and Smc3p, and the kleisin protein Scc1p. In vertebrates, the complex is composed of the SMC1 (SMC1A or SMC1B) and SMC3 heterodimer attached via their hinge domains to a kleisin (RAD21, REC8 or RAD21L) which links them, and one STAG protein (STAG1, STAG2 or STAG3).
Identifier: GO:0008278
Synonyms: SMC/kleisin ring complex
Parent terms: is a protein-containing complex; part of chromosome
Child terms with annotated genes: mitotic cohesin complex (3); meiotic cohesin complex (3)
Aspect: cellular component
Evidence codes: IBA biological aspect of ancestor; IEA electronic annotation

Genes annotated directly: part of, IEA (4):
rec8, smc1a, smc1b, stag1

Genes annotated directly: part of, IEA; IBA (4):
- LOC100486631 (cohesin subunit SA-2)
- stag3 (STAG3 cohesin complex component)
- stag2 (STAG2 cohesin complex component)
- rad21 (RAD21 cohesin complex component)

Further genes annotated to more specific terms (3):
sgo1 sgo2 smc3
